GO term: negative regulation of complement-dependent cytotoxicity
Species: Mus musculus
Database: Gene Ontology annotations
Description: Any process that stops, prevents or reduces the frequency, rate or extent of complement-dependent cytotoxicity.
Identifier: GO:1903660
Synonyms: down regulation of complement-dependent cytotoxicity; down-regulation of complement-dependent cytotoxicity; downregulation of complement-dependent cytotoxicity
Parent terms: is a negative regulation of cell killing; is a regulation of complement-dependent cytotoxicity
Regulates: negatively regulates complement-dependent cytotoxicity
Aspect: biological process
Evidence codes: IEA electronic annotation; ISO sequence orthology; ISS sequence or structural similarity

Genes annotated directly (6):
- Cd59b (CD59b antigen): involved in, ISS; ISO
- Cd59a (CD59a antigen): involved in, ISS; ISO
- Clu (clusterin): involved in, ISS; IEA; ISO
- Il4 (interleukin 4): involved in, ISO
- Il13 (interleukin 13): involved in, IEA; ISO
- Hsp90ab1 (heat shock protein 90 alpha (cytosolic), class B member 1): involved in, ISO
